Organism: Rattus norvegicus
Source: miEAA, miRWalk GO mature

microRNAs (2):
- rno-miR-450a-5p
- rno-miR-183-5p

microRNA set: GO0008380 rna splicing
